Organism: Homo sapiens
Source: CellMarker 2.0
Tissue: Breast
Condition: normal

Marker genes (7):
- HLA-DR: experiment (PMID 22940915)
- CD83 (CD83 molecule): experiment (PMID 22940915)
- CD86 (CD86 molecule): experiment (PMID 22940915)
- PTPRC (protein tyrosine phosphatase receptor type C): reported as CD45; experiment (PMID 22940915)
- CD209 (CD209 molecule): experiment (PMID 22940915)
- ANPEP (alanyl aminopeptidase, membrane): reported as CD13; experiment (PMID 22940915)
- CD14 (CD14 molecule): experiment (PMID 22940915)

Cell type: Immune cell, Breast
Cell Ontology: CL:0000738
Papers: Exploring the stem cell and non-stem cell constituents of human breast milk. Cytotechnology 2012 (PMID 22940915)
